M1 microglial cell, Blood
Homo sapiens, CellMarker 2.0

Papers: LncRNA HOXA-AS2 regulates microglial polarization via recruitment of PRC2 and epigenetic modification of PGC-1α expression. Journal of neuroinflammation 2021 (PMID 34511122)
Tissue: Blood
Condition: normal

Marker genes (2):
- FCGR3A (Fc gamma receptor IIIa): reported as CD16; experiment (PMID 34511122)
- TNF-α: experiment (PMID 34511122)
